regulation of cardiac muscle contraction by calcium ion signaling
Macaca mulatta, Gene Ontology annotations

Any process that modulates the frequency, rate or extent of cardiac muscle contraction by changing the calcium ion signals that trigger contraction.

Identifier: GO:0010882
Synonyms: regulation of cardiac muscle contraction by calcium ion signalling
Parent terms: is a calcium-mediated signaling; is a regulation of cardiac muscle contraction
Child terms with annotated genes: regulation of cardiac muscle contraction by regulation of the release of sequestered calcium ion (10)
Aspect: biological process
Evidence codes: IBA biological aspect of ancestor; IEA electronic annotation

Genes annotated directly (1):
- ATP2A2 (ATPase sarcoplasmic/endoplasmic reticulum Ca2+ transporting 2): involved in, IBA

Genes annotated directly: involved in, IEA (8):
- ANK2 (ankyrin 2)
- ATP1B1 (ATPase Na+/K+ transporting subunit beta 1)
- JPH1 (junctophilin 1)
- JPH2 (junctophilin 2)
- JPH3 (junctophilin 3)
- JPH4 (junctophilin 4)
- RYR2 (ryanodine receptor 2)
- SLC9A1 (solute carrier family 9 member A1)

Further genes annotated to more specific terms (8):
GSTM4, CALM2, CALM3, FKBP1B, CLIC2, FKBP1A, CASQ2, CALM1
